Curated Gene Ontology annotations of one organism
Evidence codes: ISS sequence or structural similarity

centrosome (cellular component, GO:0005813)
- TP53 (Cellular tumor antigen p53): located in, ISS

chromosome (cellular component, GO:0005694)
- NR3C1 (Glucocorticoid receptor): located in, ISS

cytoplasm (cellular component, GO:0005737)
- NR3C1: located in, ISS
- TP53: located in, ISS

cytoskeleton (cellular component, GO:0005856)
- ACTB (Beta actin): located in, ISS

dense body (cellular component, GO:0097433)
- ACTB: located in, ISS

endoplasmic reticulum (cellular component, GO:0005783)
- MMP27 (Matrix metalloproteinase-27): located in, ISS
- TP53: located in, ISS

extracellular region (cellular component, GO:0005576)
- GNRH1 (Progonadoliberin-1): located in, ISS
- GNRH2 (Progonadoliberin-2): located in, ISS

focal adhesion (cellular component, GO:0005925)
- ACTB: located in, ISS

mitochondrial inner membrane (cellular component, GO:0005743)
- MT-CYB (Cytochrome b): located in, ISS

mitochondrial matrix (cellular component, GO:0005759)
- TP53: located in, ISS

mitochondrion (cellular component, GO:0005739)
- NR3C1: located in, ISS
- TP53: located in, ISS

nuclear speck (cellular component, GO:0016607)
- NR3C1: located in, ISS

nucleolus (cellular component, GO:0005730)
- TP53: located in, ISS

nucleus (cellular component, GO:0005634)
- NR3C1: located in, ISS
- TP53: located in, ISS

plasma membrane (cellular component, GO:0005886)
- ACTB: located in, ISS

DNA damage response (biological process, GO:0006974)
- TP53: involved in, ISS

cellular response to glucocorticoid stimulus (biological process, GO:0071385)
- NR3C1: involved in, ISS

cellular response to steroid hormone stimulus (biological process, GO:0071383)
- NR3C1: involved in, ISS

cellular senescence (biological process, GO:0090398)
- TP53: involved in, ISS

circadian behavior (biological process, GO:0048512)
- TP53: involved in, ISS

entrainment of circadian clock by photoperiod (biological process, GO:0043153)
- TP53: involved in, ISS

negative regulation of DNA-templated transcription (biological process, GO:0045892)
- TP53: involved in, ISS

negative regulation of cell growth (biological process, GO:0030308)
- TP53: involved in, ISS

nucleotide-excision repair (biological process, GO:0006289)
- TP53: involved in, ISS

oligodendrocyte apoptotic process (biological process, GO:0097252)
- TP53: involved in, ISS

positive regulation of apoptotic process (biological process, GO:0043065)
- TP53: involved in, ISS

positive regulation of cholesterol efflux (biological process, GO:0010875)
- APOA1 (Apolipoprotein A-I): involved in, ISS

positive regulation of phagocytosis (biological process, GO:0050766)
- APOA1: involved in, ISS

positive regulation of phospholipid efflux (biological process, GO:1902995)
- APOA1: involved in, ISS

positive regulation of transcription by RNA polymerase II (biological process, GO:0045944)
- NR3C1: involved in, ISS
- TP53: involved in, ISS

protein stabilization (biological process, GO:0050821)
- APOA1: involved in, ISS

ATP-dependent DNA/DNA annealing activity (molecular function, GO:0036310)
- TP53: enables, ISS

DNA binding (molecular function, GO:0003677)
- TP53: enables, ISS

DNA-binding transcription factor activity (molecular function, GO:0003700)
- NR3C1: enables, ISS

DNA-binding transcription factor activity, RNA polymerase II-specific (molecular function, GO:0000981)
- TP53: enables, ISS

RNA polymerase II cis-regulatory region sequence-specific DNA binding (molecular function, GO:0000978)
- TP53: enables, ISS

copper ion binding (molecular function, GO:0005507)
- TP53: enables, ISS

molecular condensate scaffold activity (molecular function, GO:0140693)
- TP53: enables, ISS

nuclear receptor activity (molecular function, GO:0004879)
- NR3C1: enables, ISS

promoter-specific chromatin binding (molecular function, GO:1990841)
- TP53: enables, ISS

protein homodimerization activity (molecular function, GO:0042803)
- APOA1: enables, ISS

steroid binding (molecular function, GO:0005496)
- NR3C1: enables, ISS

steroid hormone binding (molecular function, GO:1990239)
- NR3C1: enables, ISS

Organism: Tupaia belangeri
